microRNA set: BAD-BCL-2 complex (GO:0097138)
Species: Rattus norvegicus
Database: miEAA, GO Annotations indirect mature

microRNAs (4):
- rno-miR-1-3p
- rno-miR-16-5p
- rno-miR-15b-5p
- rno-miR-34a-5p
